Organism: Homo sapiens
Source: ChEA3 tissue library, urinary
Content: genes co-expressed with the factor in samples of this tissue

Co-expressed genes (300):
CNOT10, TIPIN, AUNIP, EXOSC2, NVL, MCM10, POLA2, ANAPC7, IFT56, PPM1E, NAA15, SIMC1, HBS1L, SUPV3L1, STEEP1, UTP6, MCM8, CCDC138, PAXIP1, GINS4, SF3B3, TRAIP, FANCD2, POLR3A, ITPRIPL1,
BLM, NUP43, DPYSL5, CDC25A, SPC24, TBC1D31, MTHFD1, NONO, DFFA, WDR76, GINS2, CAND2, CDC45, NUP85, SYCP2L, FBXO5, WDR62, RUVBL1, RPUSD3, TRIM65, SNRNP48, DBF4B, CDC7, POLR2D, PGAM5,
PFAS, SCML2, BIRC5, NSMCE4A, RFC5, RNPS1, LIN9, GINS1, TMEM108, XPO1, INTS7, AURKB, NCAPH2, CHEK2, IPO9, RADIL, EXO1, ZKSCAN8P1, AMD1, ARHGEF39, FAM216A, PAX3, TADA2A, THOC5, POLA1,
UMPS, UTP15, ZSCAN12, YARS1, DTL, VPS33A, TCOF1, CEP85, SLAIN1, ZNF589, SERBP1, ARHGDIG, GDPD1, NUP133, NUP88, NCAPD3, CDC6, AIRIM, PLD6, TBP, SPRTN, MTBP, GID4, TOP3A, PCGF6,
DMC1, TTF2, ATAD3B, HSF2, RBM26, EXOSC9, RBBP4, CTPS1, BUB3, PAICS, ZNF280C, TRNAU1AP, DDX19A, IGLVIVOR22-1, GTF2H2, FAF1, WDR12, CENPO, DNAJC7, TAF5, CSPG5, TEX10, NUP155, RFC2, ILKAP,
TXLNA, MPHOSPH9, MTARC1, CENPV, RPS6KB1, GTPBP1, RFT1, ADSL, CHEK1, PSMC3IP, SATB2, PRPSAP2, HOXD13, PTBP2, FANCA, KIF18B, GNAZ, EWSR1, KIF5A, HELLS, ZNF280B, NUP205, SRSF1, STXBP5L, NEK2,
LSM12, ZRANB3, GINS3, NEIL3, PPP1R8, RAD51C, R3HDM1, MTREX, POU4F1, DNAJA3, ANAPC5, RCC1, ZNF771, POLE, ZC3H14, DNA2, FANCI, UCHL5, SCNM1, SLC25A21, DHFR, CENPI, RPL7L1, ESCO2, MPI,
GAREM2, UTP11, CCDC117, SASS6, ELAVL1, SKA1, RFC3, GMNN, METTL2A, IGF2BP1, CHAF1A, RAD54L, CHRNA3, MCM4, ORC1, MCM6, MAD2L1, RBBP5, ESS2, CHRNA5, RNASEH2A, SFXN1, ZYG11A, POLE2, GMPS,
VRK1, DAZAP1, FOXRED2, SMOC1, SRSF10, TAF4B, BRCA1, TARS3, WDR3, GTF2H3, CWF19L1, BRIP1, OGFOD1, OSBPL6, HAT1, GRWD1, TICRR, RNF138, ST7L, ZNF620, ZKSCAN4, SDE2, SNRNP40, EMC3-AS1, HROB,
HDAC8, PHF6, SNRPD1, COA7, POLR3K, SLC25A33, PRPF3, GREB1L, XPO5, CLSPN, NCAPG, KIF11, NOM1, NKAPD1, RAC3, CCDC77, MATR3, TTLL4, ZNF689, TIMM8A, ISG20L2, TUBD1, RABEPK, CSTF2, CEP78,
SLC6A15, FOXK2, GNL2, EFTUD2, QTRT2, SLC25A19, RAD18, DDX20, TEX15, NCAPG2, TARS2, WRAP73, WDHD1, SLITRK5, PRPF38A, CDC25C, SFPQ, CPSF2, STIL, SLC35F1, PARP1, BRD8, SRBD1, CENPP, CENPK,
USP39, TUBGCP4, ORC6, SKP2, ARIH2, CDK5RAP1, FSAF1, UBE2O, HEY1, BORA, CHD1L, NAA25, ZNF215, ABCF2, ZBTB24, BRSK2, MCM5, MCM3, ZNF497, CCDC163, NUP93, TBC1D10B, TXLNG, UIMC1, SUV39H2

Transcription factor: ZNF346 (zinc finger protein 346)
